iModulon: PplR1 iModulon
Species: Pseudomonas putida KT2440
Database: iModulonDB, dataset precise321
Regulator: PplR1
Function: Light inducible iModulon
Category: Stress
Overlap with the known regulon: precision 77%, recall 100%
Method: independent component analysis of an RNA expression compendium
Expression variance explained: 0.94%

Member genes:
- PP_0738: conserved protein of unknown function [Function unknown]
- phr (PP_0739): deoxyribodipyrimidine photolyase [Coenzyme transport and metabolism]
- PP_0740: Transcriptional regulator, MerR family [Transcription]
- PP_0741: conserved protein of unknown function [Function unknown]
- PP_0742: conserved exported protein of unknown function [Coenzyme transport and metabolism]
- yfcH (PP_0743): conserved protein with NAD(P)-binding Rossmann-fold domain [Function unknown]
- hemH (PP_0744): Ferrochelatase [Coenzyme transport and metabolism]
- PP_2511: conserved protein of unknown function [Function unknown]
- folEA-II (PP_2512): GTP cyclohydrolase 1 [Nucleotide transport and metabolism]
- PP_5535: conserved membrane protein of unknown function [Post-translational modification, protein turnover, and chaperones]
- PP_2727: putative C-factor [Lipid transport and metabolism]
- PP_2728: conserved protein of unknown function [Function unknown]
- PP_2729: conserved protein of unknown function [Coenzyme transport and metabolism]
- PP_2730: putative Lipoprotein [Function unknown]
- PP_2731: conserved protein of unknown function [Function unknown]
- PP_2732: conserved protein of unknown function [Function unknown]
- PP_2733: conserved membrane protein of unknown function [Function unknown]
- cfa (PP_2734): Cyclopropane-fatty-acyl-phospholipid synthase [Cell wall/membrane/envelope biogenesis]
- PP_2735: conserved protein of unknown function [Function unknown]
- PP_2736: conserved protein of unknown function [Function unknown]
- PP_2737: Oxidoreductase, short-chain dehydrogenase/reductase family [Function unknown]
- PP_2738: putative Transcriptional regulator [Function unknown]
